Organism: Homo sapiens
Source: Harmonizome dataset Pathway Commons Protein-Protein Interactions
Set type: interacting protein
Association: protein-protein associations from low-throughput or high-throughput protein-protein interaction data
Measurement: association by data aggregation

Genes (1759):
CRKL, PPP6R3, CREBBP, RBM39, RPL12, PPP1CB, SART1, RAB10, SERPINB13, UQCRC2, UBE3C, FTO, SCAMP3, HSPA5, ME2, EIF3D, RTCA, SEC22B, ELOB, SUPT5H, IPO7, EIF3K, ERI1, ATP6V1A, HSPBP1,
KLC1, BAX, LDHA, PARP1, RPL38, STXBP3, GYS1, LRBA, AUP1, TFB2M, CKAP5, RPS25, FSCN1, CHTOP, POLR3D, FKBP8, STRAP, SNU13, PTK2B, PPP6C, SF3A1, DIMT1, BROX, PPP2CA, EIF6,
TUBAL3, RPL4, RPL17, IK, NCSTN, SLC1A5, ARL8A, CDC37, UBB, DNAJC9, CNP, SAR1A, LONP1, COLGALT1, POLRMT, ARHGAP4, DMAP1, TAOK2, CYRIB, PRR4, RPL11, RRS1, DYNLL1, PCNA, NCBP1,
DSG1, HNRNPA1, HNRNPU, CLTCL1, MARS1, ELAVL1, BABAM2, SF3A3, PUS1, MYBBP1A, TMX1, PRPF38B, EMG1, DCTN1, C19orf53, C3, BAG2, NNT, ATAD3A, RPL23A, PRPF6, GFPT2, NIF3L1, PYGL, RPS19,
UBAP2L, MAP2K2, DDX21, ATP1A3, POLR2I, MTFMT, PPP2R5E, ITPR3, SMC1A, SLC25A3, PPP1R9B, SOS1, BSG, SEC23B, SH3BP1, YWHAZ, H2BC9, TSN, HSPA8, ZC3H4, KIF11, ABLIM1, CORO7, HEXIM2, DCTN2,
CTTN, DKC1, DNAJA1, CSTA, HSPG2, SSR3, MPG, DNAJA2, MMS19, RRP1, SNRPB, DDX47, SLC25A21, PICALM, CELF2, GTF2I, XRCC6, GNAS, GARS1, STAT3, HNRNPH1, PPP1R10, HDAC5, FANCD2, RPL28,
RPL26, UACA, RTRAF, ANK2, EEF1D, SKP1, PDIA3, TTC9C, EIF4G3, ACADM, RPLP1, SRSF3, KHDRBS1, PSMA5, LAGE3, TRAFD1, DOK7, ALKBH2, NDUFA2, U2AF1, TARS2, TIMM50, ARID3A, ST13, RPS8,
PRDX3, PRPF3, LIG3, CAVIN1, PDLIM5, KIFC1, EIF3F, SIRT7, AP2A1, RANBP1, KRT77, SAMHD1, KRT3, DPYSL2, PPP3CA, THOC2, MDH2, RPS9, KIF5A, TSLIG3A, NELFA, NXF1, RPA1, DNM3, ZFR,
SDF4, HNRNPDL, LYPLAL1, CLPB, MAP1B, RUVBL2, GAR1, GM2A, TFG, ALDH1B1, LARS1, MAPK10, PEX10, ZFP91, EPRS1, MRPS28, PRDX4, PDCD6IP, GMFB, S100A11, SNAP23, LSM14A, GPKOW, SRSF7, YWHAH,
ARL1, AGO1, RNH1, RPS28, SSBP1, H2BC11, ACTG1, TSR2, XPO7, RPLP0, ARHGEF1, COMT, AIMP1, FOLR1, VAV2, DLD, H4C6, MAPRE1, FLCN, HSP90AB4P, KYAT3, LUZP1, CLIC1, NUCKS1, DHRS7,
ACACA, PRKN, ATG16L1, AIMP2, TMEM109, CNN2, COPE, PKP3, RPS2, CCDC124, MYL6, KIF5C, RBM3, SERPINB8, RPLP2, XPOT, COPS5, MAIP1, PUS7, ARMC10, PLAA, IQGAP1, CDKN1B, RBMX, DNM2,
PKM, POLDIP2, HNRNPAB, RANBP6, SNRPD1, ARF6, FASN, RPS26, HIGD1A, LSM2, RHBDD2, RBMXL2, SUB1, SMC3, FARP1, PEX13, LASP1, ATG7, SCCPDH, RPS3A, FAHD1, NARS1, RCBTB1, MGME1, PSMA6,
MRTO4, NACA, GRWD1, XRCC4, LRRC8C, PDXK, SCIN, KRT78, ESYT1, CCT6A, PEX16, DBN1, DHX15, CLNS1A, FTSJ1, RBM26, RPL18A, CBX3, SMARCA5, HSP90AB2P, HPRT1, POTEH, QARS, OGDH, AAMP,
IRAK1, EIF4A1, MYO1E, KIDINS220, GSN, FLOT1, SIN3A, RCN2, PABPC3, CHP1, RPL3, FAF2, NSF, ITGA4, SRRT, RPL15, DDX50, CAPRIN1, HNF4A, TIMMDC1, C1QBP, PHGDH, PTCD3, COPG2, FASTKD2,
PPT1, HNRNPA0, SF3B4, UBE2S, ZYX, ACTC1, PRKACB, XPO4, RBL2, TRMT2A, LIMA1, MYO3B, ATP5F1C, CSE1L, PA2G4, CHLSN, TFAM, H1-2, PRPF39, DDRGK1, EIF3I, NDUFA10, DDX23, SLC3A2, CDK5RAP3,
ATP6V1B2, GART, PRPH, DHCR7, PLRG1, THAP11, RPS16, CCT8, CBLB, DYNC2H1, TNFRSF10D, OLA1, RBM12, NAT10, BRCA1, CYP4Z2P, TCP1, CPSF2, CEPT1, ABCF1, NPM1, DNM1, MAGED2, LGALS3BP, ITGB1,
GID8, SLTM, HSPA1L, DDX27, PEX1, DPM1, ARCN1, PDIA6, C18orf32, DHX38, AIFM1, IRGQ, FEN1, TAGLN2, TGM2, ANXA2, MPHOSPH10, RSU1, MYO1C, GTF3C5, NOP53, JUP, ITGA5, EEF1B2, STUB1,
FAM120A, RPSA, GNAO1, FOXK2, CUL4B, DYNC1LI1, VTN, SRP14, TOMM70, RPS6KA2, CLN6, DPY30, PRPS2, ABT1, APEH, RPA3, RPL22, SMARCA4, TOMM22, TSR1, DNAJB12, S100A9, EXOSC5, GNAI2, MTHFD2,
NUP214, TECR, RPL30, RNASEH1, TMEM205, SLC39A7, ARF1, RAP2B, SERPINH1, TMED10, IGHM, UBA1, RFC2, FAU, SLC25A6, LANCL1, CCNE1, NME2, RPL35A, CCNB1, HEXIM1, ACTG2, DDB1, FBXO25, FTSJ3,
CFL1, MCCC2, COX4I1, SMARCC2, GSTM3, BTAF1, CTSD, TMED2, EIF4A3, HEATR3, GLUD1, RFC5, ATP2A3, MPP2, KRT76, MRPL12, RPL32, H2AC4, UNC80, HSPA7, PLS3, FOLH1, YWHAE, KRT31, SMARCC1,
PRKCD, LRRC59, RBM42, DHRS7B, UBA7, IGKV1-5, CCT5, GTF3C3, KRT85, IMP3, DDX17, NHP2, KRT35, SMARCB1, DIS3L2, IDI1, HM13, MYL12B, SRSF4, FAM91A1, SEC63, POLR2H, RFC3, SRPRB, TNIK,
CCNE2, MYO1A, HLA-C, VPS35, SVIL, CPNE1, WDR6, MTHFD1, NOM1, IQGAP2, RUVBL1, KHSRP, UBE2N, UBA52, PI4KA, NME1, SKP2, BZW1, PPP1CC, STT3A, DYNC1H1, CARM1, FLNB, TUT4, TAF15,
ACTB, ILKAP, IPO5, GPC6, EIF3H, FOXK1, IRS4, GALE, RAD23A, ERLIN2, XRCC1, PABPC4, CPT1A, CORO1B, ARPC3, FECH, DPF2, GTPBP1, AKAP8L, FBL, NDUFA9, BCLAF1, DDX54, TRAP1, PRPF4,
PPP2R1B, MAPK1, SHC1, ATP5PO, CSNK2B, CHD4, ATG4B, RPS10, MME, PNPLA6, SNRNP200, KDELR2, PRPF8, RPP30, AGPAT5, S100A16, XRCC5, VCL, HMGB2, H1-1, POLR3F, TMEM33, SNRPE, LGALS7B, RBM10,
PNKD, HNRNPLL, GUCY2F, VARS1, DCD, HSPE1, DOK1, RAB15, EIF2S1, GUF1, EPDR1, AP2M1, NCAPD3, VAT1, NDUFA5, GDI2, GIGYF1, RAP1B, TUBB, SRPRA, AHCY, KRT82, RPS7, GABARAPL2, TFPI,
HNRNPUL1, CHCHD3, SNRNP27, ANKFY1, SF3B5, GTPBP4, MIF, GFAP, FLII, KEAP1, CLTA, EXOSC3, ATP12A, KANK2, HNRNPK, GPI, SFXN3, IKBKE, DDX46, THBS1, LETM1, RPA2, MRPS23, MLF2, PEX3,
BLM, GSTK1, SRI, CPSF7, TCP11L1, AZGP1, ATP2A1, LDHB, RTCB, RAB21, KRT4, NAPG, ZNF787, ACOT13, CYB5R3, EXOC5, LMAN1, HSD17B12, ZC3H11A, PGD, AKAP8, ACOT9, NOMO3, MRPS9, SUMO4,
ATAD1, CBR1, TJP1, RPS6KA3, PAWR, PPP1R12A, IKBKB, SMARCD1, KRT17, AGPS, SCRIB, RBM28, PTBP1, ATP5PB, RPS24, SMCHD1, UQCRC1, SLC25A5, ATG5, ELMO2, TUBA4A, ADK, MCM3, ATP5MK, SUPT16H,
CSTB, POLR2C, TARDBP, RPS4Y1, DDX24, RANBP9, CACYBP, CLPX, VHL, CDKN1A, ANXA1, CLIC2, FNIP1, DHRS2, BCAS2, CALML5, ALDH3A2, PCYOX1, NUP155, SYNGR1, AGBL1, PURA, PLK1, NAA15, H2BC21,
SRSF2, H1-10, EPPK1, SACK1F, GMPS, CSDE1, RNPEP, RAB5C, RBM34, RPL31, SFPQ, PRKAR2A, RAB39A, GATAD2A, DHX36, TTC1, SRSF11, RANBP2, CMAS, PEX14, COXFA4, FLNA, EIF3B, MYO1F, EIF3C,
MTA2, ATP2A2, CLTB, TUBB1, CPSF6, DHCR24, ABHD12, DDX18, CCT7, PPP2R2B, EGFR, PSMG1, BCL2L2-PABPN1, ATP1A2, RPL24, AAK1, H2BC13, NELFCD, ACTN4, H3C2, ATP4A, ZW10, DYNC1LI2, GNAL, KRT18,
FANCI, CHI3L1, TUBA1B, BCAR3, RPS4X, HSP90AA4P, GTPBP10, SEC24A, RPS5, BMP2K, KBTBD6, CCT4, ATP2B2, SF3B1, CYB5B, AFDN, ERLIN1, PSMB5, HS2ST1, KRT7, MYL12A, NDUFAF4, HDAC2, TARS1, ATP5F1D,
HNRNPM, PCBD1, EBNA1BP2, RFT1, WDR1, ATP5F1B, WASHC5, SRSF9, SYNE1, EML4, SPECC1, ACTN2, PSMC4, CDC5L, SERPINB3, SNRPC, TNS2, STAT1, SNRPA1, EIF5B, SRSF5, PNKP, AKAP1, NUP88, RAB1B,
EIF2S3, CHCHD6, COX5A, PRPF19, OPA1, HSDL2, CAPN2, KTN1, RAB11B, IFI16, TMOD3, ASPH, TRIP13, LMNA, KRT14, MRPS31, TRIM21, PDHB, G6PD, DIAPH1, HSPA4L, POLR3B, FUBP1, YWHAG, TUBA1C,
HNRNPH2, PGRMC1, PPP1CA, SUPV3L1, PWP1, HP1BP3, HSPB1, ACTN3, POP1, HSPD1, SRP9, ARPC4, PEX19, ESF1, ELOC, NFKB1, ANXA6, POLR2E, NOP9, MCM6, PUF60, SEC23A, HARS1, PSMD12, KRT9,
VPS26A, MAD2L1, SCO2, PPP2R2A, SIPA1, LCP1, RPL29, MYO6, TUBA1A, MTA1, HSPA9, MCM2, WBP2, NBR1, MYH14, STON2, KRT16, DDX5, UGDH, PTRH2, RAB14, SLC16A1, TNPO2, CKB, DAP3,
SURF4, DLST, SDHA, CLIC5, DNAJB11, THOC6, RO60, RCC1, TEX10, ZWILCH, TTLL12, DHX30, POLR3C, GCN1, RRM1, MDN1, MYH9, CDK13, ATF2, CYRIA, DGAT2L7P, PLS1, PPIA, GTF3C1, POLR1A,
LZTR1, PPA2, NIPSNAP1, SLC25A18, S100A8, PRP4K, SPTLC1, SPATS2L, PECR, TOX4, LARP1, ATP2B1, ALYREF, CHCHD1, HYOU1, SYNCRIP, RBM14, PTPN11, DHX9, RPS18, LUC7L, TNPO1, ENO1, BRIX1, TRIM28,
MAT2A, PFKL, POLB, S100A6, DSC2, GCDH, MORF4L2, SERBP1, KRT5, EIF5A2, IDH1, COX17, YWHAQ, NUP210, API5, TXN, APOBEC3C, SLC7A5, SLC1A3, SLC25A33, CLEC4M, RPL8, SLC25A4, UFL1, IARS1,
DOCK8, GSTO1, EFTUD2, SOX2, BCAP31, ALB, STAT2, DNM1L, AKR1C1, PDIA5, CCDC86, SSB, RPS20, TFRC, SOX15, RPL13, PLEC, IDH2, HDLBP, DNAJA4, LGMN, PSMD11, ACTR3, MRPL13, RCOR1,
MARCKS, NUDT21, CCDC85C, PSMD3, UBC, SNRPD2, FERMT3, DBR1, PRKACA, U2AF2, HKDC1, PAFAH1B2, FGFBP1, PEX5, PTGES3, SSRP1, EIF3L, RPS15, FAAH, HNRNPD, EXOSC6, EIF3G, SERPINB2, TK1, QKI,
MRPL44, RAB11FIP5, MRPS14, LRRC47, ILF2, F7, PEG3, IKBIP, PDCD5, MAGED1, USP7, UTP14A, H2BC12L, LAMP1, CCT2, FDFT1, EIF3E, SDF2L1, CTPS1, OSBPL8, SDHB, RPL36, LGALS1, HADHB, CAPZA1,
SEPTIN9, IFIH1, CPSF1, DSP, HSP90B1, POP5, AHSA1, DSG4, NSMAF, DNAJC7, PHB1, NDUFS1, NOP16, ATXN10, RFC1, KRT33B, ATP2B4, ATAD3C, NAPA, RCC2, USP39, RAB1A, TUBB2B, TUFM, ECH1,
PHB2, ATP5PD, RPL19, HTRA1, PCBP1, G3BP1, MSH6, RPS3, SPTAN1, MRM1, IKBKG, RNMT, NOP14, CDC42EP1, ATP5PF, YBX1, TF, RAB35, CKS1B, PDHA1, RAE1, CTPS2, RDX, ACOT8, AP1G1,
SEPTIN2, MRPL9, RPS14, TUBB2A, FAR1, H2AZ2, SRSF1, ALDH18A1, EWSR1, MACF1, POF1B, PAIP2, CAMK2D, MRPS27, SF1, KBTBD3, MYO18A, RAC1, PRMT1, THRAP3, PIP4K2A, DARS1, EIF4E, VDAC2, SUN2,
HDAC1, NIPSNAP2, SLC25A11, SAFB2, NECAP2, GNAT3, SRSF6, PSMD7, ATP5MG, PLOD1, NOA1, LRPPRC, HMGB1, BAG6, CAD, SEC24C, ACTN1, UBA5, ALAD, DYNC1I2, XPO1, TKT, USP10, TUBB6, TIMM10,
SMARCA1, DLAT, MRPL48, POLR2B, RBM17, TMEM214, ARPC1A, EIF3A, GSTP1, DHRS4, LUC7L2, NDUFB4, CPT2, COPG1, PKP1, BUB3, VDAC1, ITGAV, TRIM45, PSMC6, MLLT11, ALG1, SNRPA, TENM3, KRTCAP2,
LMO7, MCM5, EIF5, VAMP3, FBXO6, SNRPB2, PPID, IGF2BP2, LPCAT2, HEATR1, ARPC2, SMARCAL1, SGPL1, ERP44, UBE2M, NOLC1, TRMT112, STOML2, PSMB3, RPS17, NOP58, HSPH1, RPL7A, CYFIP1, SCAF4,
TMC1, WRN, SEC61B, PPP3CB, ZCCHC3, RPS12, SMU1, SLC25A13, PSMD2, RPL34, EPHX1, CCM2L, STRBP, EIF4H, NDUFS3, CAPZB, GNB3, CDK2AP1, MYO1B, H3-3A, EIF4B, CDKN1C, RBBP4, PSMD13, RPL18,
ARPC5, CDC42, ABCD3, TGM1, NOC3L, SET, SLC25A24, CFL2, CCDC47, PRKCB, ZC3H15, STBD1, ARG1, PABPN1, TPM2, TIA1, ARRB1, RPN1, FLG2, DST, KRT13, MPP1, DDX55, LRRFIP2, TRMT61A,
RBBP7, PSMB1, ALDOA, ATP5MF, PGAM2, GLRX3, HNRNPC, PSMD1, APOBEC3B, CNOT11, P4HB, TMEM160, SMC4, AGO2, CANX, MRPS7, TM9SF1, DAZAP1, CNOT1, BYSL, WDR62, OSGEP, MSI2, NAP1L1, NDUFS7,
DAD1, RPN2, CAP1, ANXA4, EZR, KRT24, NOC4L, STOM, NHERF1, KIF5B, EPB41, YWHAB, MCM4, KRT6C, ALDH9A1, LMAN2, PSMD6, PRDX1, PSMC3, HAT1, RBM4B, AARS1, UBQLN4, GNA12, SYNPO,
ATL3, CAVIN3, CBR3, GTF3C6, SERPINB4, TSLIG3B, CARS1, POLR3A, QPCT, FAM162A, KRT8, MRPS12, PEX2, NDUFA13, TNRC6B, EIF4A2, NOP56, PSMD14, FARSB, RBBP6, NSUN2, FN1, HSP90AA2P, PDCD6, CSTF3,
TMT1A, ALDOC, PLOD3, GYG1, AP2S1, RECQL, CDK2, GRK2, TIMM23, KRT10, GALK1, TOP1, EHHADH, PSPC1, SYNJ2BP, VSIG8, INPP5D, RPL14, PGK1, APTX, RAB6A, NUP93, MSH2, EIF2S2, RSL1D1,
COPA, CAND1, CARD9, TUBG2, IPO4, MPRIP, ABLIM3, RPL10A, TLN1, PSMG2, PPP2CB, SMAP2, AURKB, DRG1, ACTBL2, ATP6V1H, ALDH2, METTL17, CYFIP2, IRAK2, VAV3, IGF2BP1, MRE11, RPS11, YES1,
KPNB1, CNOT10, PSIP1, U2SURP, NIBAN1, CDIPT, DHX16, KRT75, KRT71, HSP90AA1, POLD1, DDOST, HNRNPA2B1, NELFB, YTHDF2, TRMT6, CORO1C, NDUFV2, RAB7A, EPN1, WDR5, SMARCE1, RPL27, AP2B1, TUBB8,
DUT, TPP1, SSR4, RPS6KA1, FUS, ABCD1, RPS29, MTREX, EEF1A1, PRMT5, OTULINL, SF3B2, KRT6A, SFXN1, PRKAG1, RPS6, PFN2, NUCLEOLIN, PSMB2, RAB11A, SLC25A22, SLC25A19, CLPP, NDUFAF3, ACTA2,
APEX1, CALR, COPB2, TM9SF2, POLR1C, PELP1, RPL26L1, MRPS18B, RRP12, DEK, G3BP2, PIP, NOP2, ACOX1, AP1B1, VCP, ESYT2, MICOS13, VASP, LAMTOR1, EEF1A2, NEXN, NOMO1, EIF4G1, FUBP3,
KARS1, YTHDC2, CLTC, KRT80, COPS6, LYAR, DUS3L, PPP2R5C, SQOR, HNRNPR, GANAB, PGAM5, RPTN, PGRMC2, LSM14B, RFC4, PSMC5, MYH10, HACD3, CTSA, ATP2B3, RPL27A, SLC2A1, GRB2, OPLAH,
AGK, XRN2, DAB2, RPS23, RPS27, YAE1, GRK3, SLC25A12, HSPA1B, POLG, LYZ, MSH3, CD59, RPL23, TPR, PAICS, FLOT2, SLIRP, SMARCA2, UBE2L3, ACTR2, UBAC2, DDX1, EEF1G, HSPA6,
NCKAP1L, IMMT, CDK4, CCAR1, SNRPF, TBC1D2B, CNOT3, PPP2R1A, ATG3, CWF19L1, COPB1, WDR77, ZC3HAV1, ANXA7, ILK, TP53, PRDX6, NEK9, PFKP, RARS1, ATP1A1, NCOA7, MRPS35, PES1, TUBB4A,
ZMPSTE24, NUDT1, DNAJC10, ARID3B, PSMC2, ZNG1F, SACM1L, STX4, FAM234A, IPO8, IMPDH1, MRPS2, PRDX2, SPECC1L, NEDD4, STXBP2, ADRM1, MOV10, ATXN2L, GNA13, NUP205, EIF2AK2, MYL4, DDX6, ARHGEF7,
HNRNPH3, KPNA2, ZNF638, HUWE1, FAM186B, H2AC19, TIAL1, CKAP4, ARL2, TMPO, EXOSC9, ATP5F1A, H1-5, RPL21, IGHG2, ASF1A, FXR1, PABPC1, UBE2C, GABARAP, SART3, DDB2, MAP4, PLIN3, RPS15A,
H1-4, PRKDC, GNL3, PRKCI, SNRPD3, AP3B1, NONO, H2AC1, TUBB4B, IPO9, SQSTM1, IGF2BP3, NCAPG, EPS15, HMGA1, PYCR3, HAX1, M6PR, SSR1, HSP90AB1, AKT1, MICU1, TJP2, HNRNPA3, PDLIM7,
MRPS6, ERGIC3, RPL10L, RPL35, EIF5A, TIMM13, TTBK2, SRSF10, RAB33B, PEG10, RPL7, CSNK2A1, SND1, EXOSC4, GFPT1, HNRNPUL2, PELO, POLR1G, ATP6V1G2, TNPO3, UTP3, POLR2A, VPS28, RPL10, MOGS,
SLC37A4, SHMT2, DDX39B, PCMT1, PHF5A, MRPS16, TUBB3, RPL6, TGM3, SCFD2, SF3B3, CAT, CYP2C8, SNRPG, ACAT1, AGL, CALM1, BZW2, NRDC, RALY, CIRBP, SV2A, ILF3, LSM12, ALDH1L2,
EIF3M, EEF2, NMT1, LUC7L3, GAPDH, PEBP1, PDAP1, SNRNP70, MRPS25, AFG3L2, HSD17B4, MTPN, DNAJC11, VARS2, AP2A2, MATR3, PCBP2, LETM2, PDCD10, GNAI3, AHNAK, AMPD1, GOLGA2, CUL4A, KCTD12,
MARK2, RAD50, KRT6B, PFN1, USP15, ECPAS, SCYL1, WDR45B, PRRC2C, UTRN, RPL13A, ITGB2, LIN7A, ATP1A4, GSTM1, WDR11, CDSN, ATP1B3, TRA2A, ACLY, MRPS34, CLGN, LARP4, ADNP, CCNA2,
PSMA2, ARHGEF2, CCT3, IGF2R, DDX56, SPTBN1, RACGAP1, RBL1, SLC25A1, RPL5, XPO5, MSN, VAPA, STIP1, SFN, HMGA2, H1-0, MBD3, SLC25A10, SEC61A1, OGDHL, GABARAPL1, YBX3, COX6C, HSD17B10,
BCKDHA, PACS1, POLR3E, HNRNPF, NELFE, ENO2, HSPA4, RAI14, TPM3, KRT2, HNRNPL, NAP1L4, IRAG1, VIM, RPS13, H2AC13, TPM1, DAPK3, PIAS4, NDUFA8, DNAJB1, MTDH, DDX3X, LPCAT1, KRT1,
ANP32B, EMD, GNPAT, CUL3, HMGB3, GEMIN5, SEC24B, LRRC15, HADHA

Gene set: IMPDH2
IMP (inosine 5'-monophosphate) dehydrogenase 2. This gene encodes the rate-limiting enzyme in the de novo guanine nucleotide biosynthesis. It is thus involved in maintaining cellular guanine deoxy- and ribonucleotide pools needed for DNA and RNA synthesis. The encoded protein catalyzes the NAD-dependent oxidation of inosine-5'-monophosphate into xanthine-5'-monophosphate, which is then converted into guanosine-5'-monophosphate. This gene is up-regulated in some neoplasms, suggesting it may play a role in malignant transformation. [provided by RefSeq, Jul 2008] (NCBI Entrez Gene Database, 3615)
Link: http://www.ncbi.nlm.nih.gov/gene/3615
